Disease: progressive familial intrahepatic cholestasis 4
Species: Xenopus laevis
Database: Alliance of Genome Resources disease annotations
Description: A progressive familial intrahepatic cholestasis characterized by autosomal recessive inheritance that has material basis in mutation in the TJP2 gene on chromosome 9q21.
Identifier: DOID:0070224
Synonyms: PFIC4; TJP2 deficit
Parent terms: is a autosomal recessive disease; is a progressive familial intrahepatic cholestasis
Evidence codes: IEA electronic annotation

Associated genes (2):
- tjp2.S (tight junction protein 2 S homeolog): implicated via orthology, IEA based on TJP2 (Hsa)
- tjp2.L (tight junction protein 2 L homeolog): implicated via orthology, IEA based on TJP2 (Hsa)
